Potassium voltage-gated channel regulatory subunits
Homo sapiens, HGNC gene groups

Beta subunits are auxiliary proteins that associate with alpha subunits, sometimes in a alpha4beta4 stoichiometry. These subunits do not conduct current on their own but rather modulate the activity of Kv [potassium voltage gated ion] channels. References: PMID:22311982.

Identifier: HGNC group 858

Members (14):
- KCNIP1 (potassium voltage-gated channel interacting protein 1)
- KCNAB2 (potassium voltage-gated channel subfamily A regulatory beta subunit 2)
- DPP6 (dipeptidyl peptidase like 6)
- KCNIP3 (potassium voltage-gated channel interacting protein 3)
- KCNIP2 (potassium voltage-gated channel interacting protein 2)
- DPP10 (dipeptidyl peptidase like 10)
- KCNAB3 (potassium voltage-gated channel subfamily A regulatory beta subunit 3)
- KCNE2 (potassium voltage-gated channel subfamily E regulatory subunit 2)
- KCNE5 (potassium voltage-gated channel subfamily E regulatory subunit 5)
- KCNE1 (potassium voltage-gated channel subfamily E regulatory subunit 1)
- KCNE3 (potassium voltage-gated channel subfamily E regulatory subunit 3)
- KCNAB1 (potassium voltage-gated channel subfamily A regulatory beta subunit 1)
- KCNE4 (potassium voltage-gated channel subfamily E regulatory subunit 4)
- KCNIP4 (potassium voltage-gated channel interacting protein 4)
